# negative regulation of glycine import across plasma membrane

Organism: Rattus norvegicus
Source: Gene Ontology annotations
Aspect: biological process
Evidence codes: IMP mutant phenotype

Any process that stops, prevents or reduces the frequency, rate or extent of glycine import into a cell.

Genes annotated directly (2):
- Rgs2 (regulator of G-protein signaling 2): involved in, IMP PMID:21798518
- Rgs4 (regulator of G-protein signaling 4): involved in, IMP PMID:21798518

Identifier: GO:1900924
Synonyms: down regulation of glycine import; down-regulation of glycine import; downregulation of glycine import
Parent terms: is a negative regulation of organic acid transport; is a negative regulation of transmembrane transport; is a negative regulation of amino acid transport; is a regulation of glycine import across plasma membrane
Regulates: negatively regulates glycine import across plasma membrane
